GGC codon-amino acid adaptor activity
Candida albicans SC5314, Gene Ontology annotations

A triplet codon-amino acid adaptor activity that recognizes a GGC codon.

Identifier: GO:0033462
Parent terms: is a triplet codon-amino acid adaptor activity
Aspect: molecular function
Evidence codes: ISM sequence model

Genes annotated directly (6):
- tG(GCC)1 (tRNA-Gly): enables, ISM PMID:9023104
- tG(GCC)2 (tRNA-Gly): enables, ISM PMID:9023104
- tG(GCC)3 (tRNA-Gly): enables, ISM PMID:9023104
- tG(GCC)4 (tRNA-Gly): enables, ISM PMID:9023104
- tG(GCC)5 (tRNA-Gly): enables, ISM PMID:9023104
- tG(GCC)6 (tRNA-Gly): enables, ISM PMID:9023104
